GO term: negative regulation of calcium ion import
Species: Bos taurus
Database: Gene Ontology annotations
Description: Any process that decreases the rate, frequency, or extent of the directed movement of calcium ions into a cell or organelle.
Identifier: GO:0090281
Parent terms: is a negative regulation of calcium ion transport; is a regulation of calcium ion import
Regulates: negatively regulates calcium ion import
Aspect: biological process
Evidence codes: IEA electronic annotation

Genes annotated directly (1):
- SLC30A1 (solute carrier family 30 member 1): involved in, IEA
